Organism: Homo sapiens
Source: Harmonizome dataset HMDB Metabolites of Enzymes
Set type: metabolite
Association: protein-metabolite associations by manual literature curation
Measurement: association by literature curation

Genes (34):
- APOA1 (apolipoprotein A1)
- APOA4 (apolipoprotein A4)
- APOA5 (apolipoprotein A5)
- APOB (apolipoprotein B)
- APOC3 (apolipoprotein C3)
- APOE (apolipoprotein E)
- CD36 (CD36 molecule (CD36 blood group))
- CEL (carboxyl ester lipase)
- CES1 (carboxylesterase 1)
- CETP (cholesteryl ester transfer protein)
- CPT1A (carnitine palmitoyltransferase 1A)
- CPT1B (carnitine palmitoyltransferase 1B)
- CPT2 (carnitine palmitoyltransferase 2)
- DGAT1 (diacylglycerol O-acyltransferase 1)
- DGAT2 (diacylglycerol O-acyltransferase 2)
- LIPA (lipase A, lysosomal acid type)
- LIPC (lipase C, hepatic type)
- LIPE (lipase E, hormone sensitive type)
- LIPF (lipase F, gastric type)
- LIPG (lipase G, endothelial type)
- LPL (lipoprotein lipase)
- MGLL (monoglyceride lipase)
- MOGAT1 (monoacylglycerol O-acyltransferase 1)
- MOGAT2 (monoacylglycerol O-acyltransferase 2)
- MOGAT3 (monoacylglycerol O-acyltransferase 3)
- MTTP (microsomal triglyceride transfer protein)
- P4HB (prolyl 4-hydroxylase subunit beta)
- PLB1 (phospholipase B1)
- PNLIP (pancreatic lipase)
- PNLIPRP1 (pancreatic lipase related protein 1)
- PNLIPRP2 (pancreatic lipase related protein 2 (gene/pseudogene))
- PNPLA3 (patatin like domain 3, 1-acylglycerol-3-phosphate O-acyltransferase)
- PNPLA4 (patatin like domain 4, phospholipase and triacylglycerol lipase)
- SLC27A1 (solute carrier family 27 member 1)

Set: TG(22:2(13Z,16Z)/22:5(7Z,10Z,13Z,16Z,19Z)/18:3(9Z,12Z,15Z))
Link: http://www.hmdb.ca/metabolites/HMDB54614
